# Symptomatic carotid artery stenosis

Organism: Homo sapiens
Source: DisGeNET, all sources
Class: Disease or Syndrome

Score below 0.1, mostly text-mined (8):
AGTR1 CD14 COX8A IL2RA ISG20 KIT LCN2 APLN

UMLS: C3695086
